Organism: Xenopus tropicalis
Source: Alliance of Genome Resources disease annotations
Evidence codes: IEA electronic annotation

Associated genes (1):
- il10 (interleukin 10): marker via orthology, IEA based on Il10 (Rno)

Disease: thyrotoxicosis
A thyroid gland disease that is characterized by excess thyroid hormone.
Identifier: DOID:7997
Synonyms: thyrotoxicoses
Parent terms: is a hyperthyroidism
